# intellectual developmental disorder, X-linked 9

Organism: Homo sapiens
Source: GenCC gene-disease validity submissions

Genes (1):
- FTSJ1 (FtsJ RNA 2'-O-methyltransferase 1): strong (x-linked, Labcorp Genetics (formerly Invitae)) PMID:15162322 PMID:15162332; definitive (x-linked, G2P) PMID:8288232 PMID:10398246; strong (x-linked, PanelApp Australia) PMID:15162322 PMID:15342698

Identifier: MONDO:0010660
